# PMC7843420 F8

Organism: Homo sapiens
Source: Enrichr library PFOCR Pathways 2023
Set type: genes read from a pathway figure of a published paper
Resource: https://pfocr.wikipathways.org/

Genes (13):
- IL6R (interleukin 6 receptor)
- STAT3 (signal transducer and activator of transcription 3)
- LIF (LIF interleukin 6 family cytokine)
- MET (MET proto-oncogene, receptor tyrosine kinase)
- GRB2 (growth factor receptor bound protein 2)
- CD151 (CD151 molecule (Raph blood group))
- TWIST1 (twist family bHLH transcription factor 1)
- IL6 (interleukin 6)
- MSC (musculin)
- GATA3 (GATA binding protein 3)
- CD38 (CD38 molecule)
- CD83 (CD83 molecule)
- LIFR (LIF receptor subunit alpha)

Study: PMC7843420
